# mir-9845

Organism: Sus scrofa
Source: miEAA, miRBase Family precursor

microRNAs (6):
- ssc-mir-9845-2
- ssc-mir-9845-4
- ssc-mir-9845-3
- ssc-mir-9845-1
- ssc-mir-9845-6
- ssc-mir-9845-5
